intracranial hypertension
Xenopus laevis, Alliance of Genome Resources disease annotations

A brain disease that is characterized by high pressure inside the skull, the brain tissue and cerebrospinal fluid, has symptom headache, has symptom vomiting, has symptom altered mental status, has symptom papilledema.

Identifier: DOID:9428
Synonyms: elevated ICP (intracranial pressure); Elevated Intracranial Pressure; ICP (intracranial pressure) elevation; ICP (intracranial pressure) increase; intracranial pressure increase; raised intracranial pressure
Parent terms: is a brain disease
Evidence codes: IEA electronic annotation

Associated genes (6):
- aqp1.L (aquaporin 1 (Colton blood group) L homeolog): marker via orthology, IEA based on AQP1 (Hsa)
- aqp1.S (aquaporin 1 (Colton blood group) S homeolog): marker via orthology, IEA based on AQP1 (Hsa)
- htr5a.L (5-hydroxytryptamine (serotonin) receptor 5A, G protein-coupled L homeolog): marker via orthology, IEA based on HTR5A (Hsa)
- htr5a.S (5-hydroxytryptamine (serotonin) receptor 5A, G protein-coupled S homeolog): marker via orthology, IEA based on HTR5A (Hsa)
- kcns1.L (potassium voltage-gated channel, modifier subfamily S, member 1 L homeolog): marker via orthology, IEA based on KCNS1 (Hsa)
- kcns1.S (potassium voltage-gated channel, modifier subfamily S, member 1 S homeolog): marker via orthology, IEA based on KCNS1 (Hsa)
